Organism: Rattus norvegicus
Source: Gene Ontology annotations
Aspect: biological process
Evidence codes: IEA electronic annotation; ISO sequence orthology

Genes annotated directly (1):
- Rara (retinoic acid receptor, alpha): involved in, IEA; ISO

GO term: Sertoli cell fate commitment
The process in which the cellular identity of Sertoli cells is acquired and determined.
Identifier: GO:0060010
Parent terms: is a developmental process involved in reproduction; is a epithelial cell fate commitment; part of Sertoli cell differentiation
